GO term: regulation of Cdc42 protein signal transduction
Species: Macaca mulatta
Database: Gene Ontology annotations
Description: Any process that modulates the frequency, rate or extent of Cdc42 protein signal transduction.
Identifier: GO:0032489
Parent terms: is a regulation of Rho protein signal transduction
Regulates: regulates Cdc42 protein signal transduction
Aspect: biological process
Evidence codes: IBA biological aspect of ancestor; IEA electronic annotation

Genes annotated directly (1):
- ARHGEF16 (Rho guanine nucleotide exchange factor 16): involved in, IBA; IEA

Genes annotated directly: involved in, IEA (8):
- ABCA1 (ATP binding cassette subfamily A member 1)
- ABL1 (ABL proto-oncogene 1, non-receptor tyrosine kinase)
- APOA1 (apolipoprotein A1)
- APOE (apolipoprotein E)
- CCR7 (C-C motif chemokine receptor 7)
- NRP1 (neuropilin 1)
- RIT2 (Ras like without CAAX 2)
- TAX1BP3 (Tax1 binding protein 3)
